Gene set: NTRK2 human kinase ARCHS4 coexpression
Species: Homo sapiens
Database: Enrichr library ARCHS4 Kinases Coexp
Set type: genes whose expression correlates most with the named gene across public RNA-seq samples
Resource: http://amp.pharm.mssm.edu/archs4

Genes (299):
NCKAP5, ADCY8, GRIA1, ATP1A2, MMD2, CHST3, MAPK8IP1, NYAP1, FAIM2, CLU, PEA15, NKAIN4, MAP1A, NPTXR, CELSR2, NTRK3, LSAMP, LIFR, ASTN1, PCDH10, CADM4, GABRG1, CTNND2, GPR37L1, NCAM1,
LONRF2, KCNH1, KCNA2, KCNJ10, RIMS3, KBTBD11, SDC3, DOCK3, RAP2A, TMEM59L, TMEM178B, VXN, TRIM2, PCDHGB6, KIF5A, ADGRG1, DPP6, TNIK, CADM2, RAPGEF4, KCNJ4, CTNNA2, TMOD2, LCNL1, SOX2,
CERS1, ABAT, PLEKHB1, VIM, APC, ZCCHC24, ANKFN1, RFX3, ITSN1, SYN1, PCDHGC3, KNDC1, APP, SPTBN4, PHLPP1, GRIN1, CDC42EP4, SV2B, ZMAT3, PJA2, B4GAT1, BAALC, CALM1, LRIG1, LYPD1,
SCN8A, SORT1, DDR1, ADCYAP1R1, NTM, DIPK1C, CADM3, SPARCL1, HPCAL4, DNAJC6, SEPTIN3, SPAG9, SOX8, CSPG5, APLP1, APBA1, AK5, SLAIN1, ANK2, EDNRB, CLVS2, FAM168A, PLPP3, ID4, DNM1,
FGFBP3, GPRC5B, KCNJ9, GDI1, RUFY3, GABBR2, WSCD1, ADGRB3, PFN2, DLG4, SCD5, SYN2, PRRT2, PCDHGC5, WLS, PDZD4, CRISPLD1, PTPRA, KAZN, RTN3, NCDN, B3GAT1, MTSS2, CACNG7, CDO1,
LRP4, POU3F3, DKK3, VANGL2, PTN, AQP4, PPP2R2C, FAM131B, PNMA2, CLSTN1, SCN1A, SCRN1, ELMOD1, THRA, IDS, PARD3B, PSD2, NCAN, ENO2, CLASP2, SNCAIP, PSD, FEZ1, FMNL2, PAQR6,
ABI2, ADAM22, NRXN2, NAPB, LMTK3, CLIP2, IRX1, SRGAP3, SLC12A5, TTYH1, SYT11, QKI, FZD3, GDF1, TPPP, ATP1B2, ASPNAT, PIP4K2B, BSN, DLGAP1, PLXNB3, TUBB2B, TRIL, ZIC1, MAP2,
FAM181B, RGMA, GNAO1, GABBR1, SLC1A2, OLIG2, ADGRV1, LRRC4B, PTPRS, NLGN3, ETNPPL, DTX4, SNAP25, SEPTIN5, ARHGEF4, MYO5A, FAM219A, MEGF10, ADCY1, WASF3, FABP7, CHN1, NSG2, DCLK1, FAT3,
UNC13A, MASP1, NDRG2, TTBK1, APC2, PTPRD, ATP1A3, JPH4, TMEM47, FGF1, SYT1, ATP2B2, BOC, FIBIN, BRSK1, ITGB8, MTURN, CNTN1, NPAS3, SEMA5B, BCAN, VAMP2, CASKIN1, ADGRB2, SLC25A18,
SOX9, ARNT2, DTNA, GRIN2A, OLIG1, PPP2R2B, SERINC1, KIF1A, HEY1, OPCML, GALNT17, KCNQ2, ATRNL1, SLC1A3, PNMA1, NKAIN3, CDH20, MSMO1, SNPH, C14orf132, FUT9, CHL1, KIF1B, SMOC1, CORO2B,
PREPL, CNTFR, RBFOX1, GRM5, FRRS1L, TNR, PSD3, KCNN3, SHC3, DAAM2, AKAP11, PI15, RFX4, CLIP3, NDRG4, MAPK4, TSPAN3, GFAP, RP3-403A15.5, DCLK2, SPTAN1, AKAP6, CAMK2A, NDFIP1, NCS1,
MIR9-1HG, KCND3, NTSR2, PHYHIPL, ADGRL3, TRIM9, PAFAH1B1, PCDHA6, KIAA1549L, MT3, CNN3, MAPT, RANBP3L, DIRAS2, NTN1, ARHGAP21, TRIM67, DIRAS1, SLC22A17, RAB6B, DYNC1LI2, KLHL25, ATP9A, PMP2
